Set: EZH2-18974828-MESC-MOUSE
Species: Mus musculus (genes given as human orthologs)
Database: Harmonizome dataset ChEA Transcription Factor Binding Site Profiles
Study: PMID:18974828
Set type: transcription factor binding site profile
Association: gene-transcription factor binding site profile associations from low-throughput or high-throughput transcription factor functional studies
Measurement: association by data aggregation

Genes (1261):
ABCA3, ABCG4, ABHD15, ABTB2, ABTB3, ACKR1, ACVRL1, ADAM11, ADAM12, ADAM30, ADAMTS1, ADAMTS15, ADAMTS19, ADAMTS2, ADAMTS3, ADAMTS5, ADAMTS7, ADAMTS8, ADCY1, ADCY5, ADCY8, ADCY9, ADGRA2, ADGRB1, ADGRB2,
ADGRL3, ADM, ADORA1, ADRA1A, ADRA1D, ADRA2A, ADRA2B, ADRA2C, ADRB1, AEBP1, AFF3, AFG3L2, AGAP2, AGPAT1, AHSG, AIF1L, AJM1, AK5, ALDH1A2, ALDH1A3, ALX3, ALX4, AMER2, ANKRD33B, ANKRD34A,
ANKRD34B, ANKRD63, ANO1, ANTXR2, AOX1, APLN, APOA1, APOA4, APOBEC4, APOF, APP, APPBP2, AQP5, AR, ARG2, ARHGAP10, ARHGAP20, ARHGEF17, ARHGEF26, ARHGEF28, ARHGEF40, ARID3C, ARSB, ARSI, ASAH1,
ASCL1, ASCL2, ASIC2, ASPNAT, ASTN2, ATOH1, ATOH8, ATP11A, ATP1A3, ATP2B3, ATP5F1C, ATP8B1, ATXN1, AUTS2, AVPR1A, B3GAT2, B4GALNT1, B4GALNT2, BACE2, BACH2, BAHD1, BARHL2, BARX1, BARX2, BCAN,
BCL11A, BCL11B, BCL2, BCL2L11, BCOR, BCORL1, BDNF, BHLHA9, BHLHE22, BHLHE23, BHLHE40, BHLHE41, BICC1, BIN1, BMI1, BMP1, BMP2, BMP3, BMP4, BMP6, BMP7, BMPER, BNC1, BOC, BRMS1L,
BRSK2, C11orf87, C12orf56, C1orf115, C1QL1, C1QL2, C1QL3, C1QL4, C3orf70, C9orf50, CA2, CA7, CABLES1, CACHD1, CACNA1E, CACNA1G, CACNA1H, CACNA1I, CACNA2D2, CACNA2D3, CACNB2, CACNB4, CACNG4, CADM2, CADM3,
CALCR, CALHM1, CALN1, CAMK1D, CAMK2D, CAMK2N1, CAMK4, CAMKK1, CAPN2, CASKIN1, CASP7, CAVIN1, CAVIN3, CBLN1, CBX4, CBX8, CCBE1, CCDC177, CCND2, CCNO, CCPG1, CCR10, CCR9, CD24, CD244,
CD83, CDC50B, CDH11, CDH2, CDH22, CDH3, CDH4, CDH8, CDK14, CDK5R2, CDKN1C, CDKN2A, CDKN2C, CDS1, CDX2, CEBPA, CELF4, CERK, CERS1, CGAS, CHD3, CHRD, CHRM3, CHRNA5, CHST15,
CHST2, CHST7, CHST8, CHSY3, CILP2, CITED1, CITED4, CLCC1, CLCF1, CLDN11, CLDN23, CLDN3, CLIC6, CLSTN1, CLSTN2, CNIH3, CNPPD1, CNTNAP1, COCH, COL12A1, COL13A1, COL14A1, COL15A1, COL25A1, COL26A1,
COL27A1, COL2A1, COL4A1, COL4A2, COLEC12, COLGALT2, COMMD3, COMP, CPEB1, CPEB2, CPED1, CPNE7, CR2, CRABP1, CRHR1, CRLF1, CRTC3, CRYBA2, CSGALNACT1, CSMD1, CTDSPL, CTIF, CTNND2, CXCL12, CXCL14,
CXCR4, CXXC4, CYP19A1, CYP1B1, CYP24A1, CYP26A1, CYP27B1, DACH1, DBX1, DCBLD1, DENND11, DGAT2, DGKG, DHH, DHRS3, DIO3, DIPK1C, DISC1, DKK2, DLGAP2, DLK1, DLK2, DLL1, DLL4, DLX1,
DLX2, DLX3, DLX4, DLX5, DMBX1, DMRT1, DMRT2, DMRT3, DMRTA2, DNAJA4, DOC2B, DOP1B, DPF3, DPP10, DPYSL4, DPYSL5, DRGX, DSCAML1, DUOX2, DUOXA2, DUSP2, DUSP26, DUSP4, EBF1, EBF2,
EBF3, EBF4, ECEL1, EDIL3, EDN1, EFHD1, EFNA3, EFNA5, EFNB2, EFR3B, EFS, EGFLAM, EGLN1, EGLN3, EGR2, EGR3, EGR4, EIF4G3, ELFN1, ELFN2, ELOVL4, EMID1, EMILIN2, EMILIN3, EMX1,
EMX2, EN1, EN2, ENPP1, EOMES, EPHA10, EPHA4, EPHA5, EPHA6, EPHA7, EPHB1, EPHX3, EPHX4, ESR2, ESRP1, ESRRB, ESX1, ETS1, EVA1A, EVA1C, EVX1, EVX2, EXTL1, EYA4, FADS3,
FADS6, FAM110C, FAM114A1, FAM131B, FAM163A, FAM181B, FAM217B, FAM78A, FAT4, FBN1, FBN2, FBXO32, FDPS, FEV, FEZF2, FFAR4, FGF12, FGF16, FGF19, FGF20, FGF3, FGF5, FGF8, FGF9, FGFR2,
FGFR3, FHDC1, FIBCD1, FJX1, FLI1, FLNC, FLRT2, FLT1, FLT3, FOSL2, FOXA1, FOXA2, FOXB1, FOXB2, FOXC1, FOXC2, FOXD1, FOXD2, FOXD3, FOXD4, FOXE1, FOXE3, FOXF1, FOXF2, FOXG1,
FOXL1, FOXL2, FOXO6, FOXP2, FOXQ1, FRAS1, FREM2, FRZB, FST, FSTL4, FUT4, FXYD1, FZD1, FZD10, FZD2, FZD4, FZD8, GAB2, GABBR2, GABRA1, GABRA5, GAD1, GAD2, GADD45G, GALNT12,
GALNT14, GALNT16, GALNT17, GALNT3, GALNT6, GALR1, GAS1, GAS6, GATA2, GATA3, GATA4, GATA5, GATA6, GBX1, GDF10, GDF6, GDF7, GDNF, GDPD5, GFI1, GFOD1, GFRA1, GFRA2, GFRA4, GHSR,
GLIS1, GLIS3, GNAL, GNAS, GOLIM4, GP1BB, GPAT3, GPC1, GPC3, GPC6, GPR150, GPR176, GPR27, GPR50, GPR88, GPRC5B, GPRC5C, GRAMD1B, GRB10, GRB14, GREM1, GRHL2, GRID1, GRIK1, GRIK3,
GRIN2B, GRIN2C, GRIP1, GRM1, GRM7, GRM8, GRP, GSC, GSX1, GSX2, HAND1, HAND2, HAPLN4, HAS2, HCN4, HCRTR1, HDGFL3, HEG1, HELT, HES2, HES5, HES7, HEY1, HHIP, HIC1,
HIVEP2, HLA-DQB1, HLF, HLX, HMGA2, HMX1, HMX2, HMX3, HNF1B, HOMER2, HOXA10, HOXA11, HOXA13, HOXA2, HOXA3, HOXA5, HOXA6, HOXA7, HOXA9, HOXB1, HOXB13, HOXB2, HOXB3, HOXB4, HOXB5,
HOXB6, HOXB7, HOXB8, HOXB9, HOXC10, HOXC11, HOXC12, HOXC13, HOXC4, HOXC5, HOXC6, HOXC8, HOXC9, HOXD10, HOXD11, HOXD12, HOXD13, HOXD3, HOXD8, HOXD9, HPCAL4, HPSE, HR, HRH3, HRK,
HS3ST2, HS3ST3A1, HS3ST3B1, HS3ST5, HS6ST2, HS6ST3, HSF4, HSPA2, HTR1A, HTR1B, HTR6, HTRA1, HTRA4, ICMT, ID3, ID4, IER5, IGDCC3, IGF2, IGF2BP2, IGF2BP3, IGFBP5, IGFBPL1, IGSF21, IGSF23,
IHH, IKZF3, IL15RA, IL6R, INA, INHBB, INKA1, INKA2, INSM1, INSM2, INTS7, IRF2, IRF5, IRF8, IRS1, IRS4, IRX1, IRX2, IRX3, IRX4, IRX5, IRX6, ISL2, ISLR2, ITGB1,
ITLN1, ITPKA, ITPKB, JAG1, JAZF1, JPH1, JPH3, JUN, KAZALD1, KBTBD12, KCNA1, KCNA2, KCNA6, KCNC2, KCNC4, KCND3, KCNG3, KCNJ4, KCNK1, KCNK12, KCNK13, KCNK15, KCNK2, KCNK4, KCNK9,
KCNMA1, KCNQ1, KCNS3, KCTD1, KCTD12, KCTD8, KDR, KIAA1549L, KIF17, KIF1A, KIF21B, KIF26B, KIN, KIRREL3, KITLG, KL, KLHDC1, KLHDC8A, KLHL14, KLRG2, KREMEN2, L3MBTL3, LAMP5, LARP1B, LATS2,
LBH, LBX1, LBX2, LCN9, LEF1, LFNG, LGALS7, LGR5, LHFPL3, LHX1, LHX2, LHX5, LHX6, LHX8, LHX9, LIMCH1, LIN7A, LIPG, LMF2, LMO2, LMX1A, LMX1B, LONRF3, LOX, LPAR3,
LPGAT1, LPL, LRAT, LRATD1, LRFN5, LRIG1, LRP2, LRRC7, LRRC75B, LRRK1, LRRN2, LRRN4, LRRTM1, LRSAM1, LTBP2, LTK, LYN, LYPD1, LYPD6B, MAB21L1, MAF, MAFA, MAFB, MAP3K21, MAP6,
MAPK11, MAPK12, MAPK9, MAPT, MC4R, MCAM, MCIDAS, MDGA1, MDGA2, MECOM, MEGF11, MEIS1, MEOX2, MESP1, METRNL, MFSD2A, MGLL, MICU2, MIXL1, MKX, MLLT3, MMP15, MMP16, MMP27, MN1,
MNX1, MPP3, MSC, MSX1, MSX2, MXI1, MYB, MYCL, MYH8, MYO5B, MYRIP, NAGS, NALF2, NBL1, NCALD, NCAM1, NCS1, NDNF, NEBL, NECAB2, NEFL, NEFM, NEGR1, NELL1, NELL2,
NES, NEUROD2, NEUROG1, NEUROG2, NEUROG3, NEXN, NFATC1, NFIA, NFIC, NFIL3, NFIX, NGEF, NHLH2, NIBAN2, NIN, NIPAL4, NKD1, NKX1-2, NKX2-1, NKX2-2, NKX2-3, NKX2-4, NKX2-5, NKX2-8, NKX3-1,
NKX3-2, NKX6-1, NKX6-2, NMNAT2, NOG, NOL4, NOTCH1, NOTUM, NPAS1, NPAS2, NPAS3, NPFFR2, NPHS2, NPNT, NPR1, NPR2, NPR3, NPTX1, NPY, NR2E1, NR2F1, NR2F2, NR4A2, NR5A1, NRCAM,
NRG3, NRGN, NRK, NRN1, NRP1, NRP2, NRXN2, NSG1, NT5E, NTN1, NTN4, NTNG1, NTRK2, NTRK3, NXPH1, OCLN, OLFM2, OLIG1, OLIG2, OLIG3, ONECUT1, ONECUT2, ONECUT3, OPRD1, OSBPL6,
OSR1, OSR2, OTOP1, OTP, OTX1, OTX2, OVOL1, OVOL2, OXTR, P2RY1, P4HA2, PAG1, PANX2, PAPPA, PAQR9, PARP12, PARP8, PAX1, PAX2, PAX3, PAX6, PAX7, PAX8, PAX9, PBX3,
PCDH1, PCDH10, PCDH11X, PCDH17, PCDH18, PCDH7, PCDH8, PCDHAC2, PDE10A, PDE3A, PDE3B, PDE4A, PDE8A, PDGFB, PDGFRA, PDLIM2, PENK, PFDN4, PGR, PHLDB1, PHOX2A, PHOX2B, PHTF2, PITPNM3, PITX1,
PITX2, PITX3, PKDCC, PKNOX2, PKP1, PLAAT5, PLAU, PLEKHA2, PLEKHH3, PLEKHO1, PLK5, PLLP, PLXNA4, PLXNC1, PLXND1, PODXL, POPDC3, POU3F1, POU3F2, POU3F3, POU4F2, POU4F3, PPARGC1B, PPM1E, PPM1H,
PPM1L, PPM1M, PPME1, PPP1R1B, PPP1R3B, PPP1R9B, PPP2R2C, PRAG1, PRAP1, PRDM13, PRDM14, PRDM16, PRDM6, PRICKLE1, PRIMA1, PRKAG2, PRKCE, PRKCH, PRKG1, PRKG2, PROK2, PROKR2, PROM1, PROX1, PRR15,
PRR18, PRRX1, PRSS12, PRSS23, PRSS3, PSTPIP2, PTF1A, PTGER3, PTGER4, PTH1R, PTHLH, PTPN14, PTPN18, PTPN5, PTPRM, PTPRT, PTPRU, PTPRZ1, PTRH2, PXDC1, PXT1, RAB20, RAB3A, RAB5IF, RAB6B,
RAI1, RASGRF1, RASL10A, RASL10B, RASSF10, RASSF2, RAX, RBFOX1, RCC1, RCSD1, RELN, RET, RETSAT, RFTN1, RFX4, RGL3, RGMA, RGS10, RGS17, RGS20, RGS6, RGS7BP, RGS9BP, RHBDL3, RHOBTB1,
RIMS4, RIPK2, RIPK4, RIPPLY3, RND1, RNF150, RNF220, RORA, RPRML, RRAGD, RREB1, RRP1B, RSPO1, RSPO2, RTN1, RTN4R, RTN4RL1, RTN4RL2, RUMY1, RUNX1, RXFP3, RYR2, S1PR5, SALL3, SAMD4A,
SAMD5, SATB2, SCARF2, SCN4B, SCN5A, SCN7A, SCRT1, SCUBE2, SCYL1, SDC1, SDK2, SEL1L3, SEMA3F, SEMA5A, SEMA5B, SEMA6A, SEMA6D, SENP1, SEPTIN5, SERTM1, SETD7, SEZ6, SEZ6L, SFMBT2, SFRP1,
SFRP2, SFRP5, SGPP1, SGPP2, SH3PXD2A, SH3RF3, SHANK3, SHC3, SHC4, SHCBP1L, SHE, SHH, SHISA2, SHISA3, SHISA6, SHOX2, SHROOM1, SIAH2, SIDT1, SIM1, SIM2, SIRPA, SIX1, SIX2, SIX3,
SIX6, SKIDA1, SKOR1, SLC16A2, SLC16A9, SLC1A2, SLC22A23, SLC24A2, SLC24A4, SLC2A10, SLC30A10, SLC30A3, SLC35D3, SLC39A8, SLC43A1, SLC4A4, SLC5A1, SLC6A20, SLC6A4, SLC6A5, SLC7A8, SLC9A2, SLC9A5, SLIT2, SLITRK2,
SMAD6, SMARCA2, SMARCD3, SMO, SMOC2, SNAP91, SNPH, SNTB1, SNTG1, SOBP, SOCS1, SORBS1, SORCS3, SOWAHA, SOWAHB, SOX1, SOX11, SOX13, SOX17, SOX18, SOX21, SOX3, SOX4, SOX7, SOX8,
SOX9, SP5, SP8, SP9, SPATS2L, SPHK1, SPOCK1, SPOCK3, SPON1, SPSB1, SPSB4, SRD5A2, SRMS, SRSF10, SSBP2, SSTR1, ST3GAL1, ST8SIA1, ST8SIA2, ST8SIA6, STAC2, STK32A, STK32C, STK39, STRIP2,
STXBP5, STXBP6, SVEP1, SYNM, SYPL2, SYT12, SYT6, TACO1, TACSTD2, TBC1D1, TBC1D4, TBR1, TBX1, TBX15, TBX18, TBX2, TBX20, TBX21, TBX4, TBXT, TDRD6, TENM4, TERB1, TESC, TFAP2A,
TFAP2B, TFAP2C, TFAP2D, TFAP2E, TGFB1, TGFB2, TGFBR2, TGFBR3, THBD, THPO, TIFA, TLCD4, TLL1, TLX1, TLX2, TLX3, TMCC3, TMEM108, TMEM121B, TMEM132D, TMEM132E, TMEM151A, TMEM163, TMEM178A, TMEM179,
TMEM181, TMEM215, TMEM229A, TMEM267, TMTC1, TNFAIP2, TNFSF9, TNRC18, TNXB, TOX, TP73, TPM1, TRAF4, TRIB2, TRIL, TRIM47, TRIM9, TSC22D3, TSHZ1, TSHZ3, TTC7A, TUBG2, TUBGCP4, TULP1, TWF1,
TWIST2, UCN, UGT1A1, UNC5B, UNC5C, UNC5D, UNCX, USP44, UST, VASH2, VAX1, VAX2, VCAN, VGF, VGLL2, VLDLR, VSTM2A, VSTM2B, VSX2, VWC2, WDR86, WNK2, WNT1, WNT10A, WNT10B,
WNT11, WNT2B, WNT3, WNT3A, WNT5A, WNT6, WNT7A, WNT7B, WNT9A, WNT9B, WRAP73, WT1, XRCC5, ZBTB16, ZBTB24, ZBTB46, ZBTB7C, ZC3HAV1, ZCWPW1, ZDHHC14, ZFHX4, ZFPM1, ZFPM2, ZHX1, ZHX2,
ZIC1, ZIC2, ZIC5, ZNF280D, ZNF467, ZNF503, ZNF521, ZNF536, ZNF579, ZNHIT3, ZNRF4
